tRNA wobble uridine modification (GO:0002098)
Caenorhabditis elegans, WormEnrichr library GO Biological Process AutoRIF Predicted zscore

Set type: genes predicted for the term from their co-expression with genes already linked to it

Genes (200):
gop-1, ttc-37, tag-151, rpc-1, ppw-2, ngp-1, ythc-2, cku-70, Y53C12B.1, Y57A10A.7, bltp-2, mut-14, polq-1, smg-3, toe-1, Y53C10A.1, met-2, ocrl-1, drh-3, parg-1, fbxa-118, bath-7, tra-2, F07F6.7, trd-1,
btf-1, vps-8, rad-50, Y67H2A.7, snpc-4, drh-1, iars-2, zyg-9, msh-5, fbxa-197, T14B4.1, npp-15, duo-1, ego-1, cec-6, fbxa-212, K01A11.3, M162.9, pik-1, atl-1, C27F2.7, C40A11.8, Y71H2B.11, bath-24, bath-45,
fbxa-121, F55A3.7, R11D1.1, nhr-249, cep-1, mtk-1, F46F11.1, hrpk-2, fbxa-198, vps-18, zim-3, C16C8.21, fbxa-107, pid-5, fbxa-109, fbxa-129, catp-6, cua-1, prg-2, Y45F10D.7, ascc-1, Y61A9LA.5, K04C2.2, fbxa-95, F53F4.11,
W04A8.2, msh-6, Y57A10A.4, bath-3, egl-45, Y35H6.3, C46A5.6, Y110A7A.9, R05D3.12, bath-1, aspm-1, F13H8.2, bath-34, tpp-2, Y54E10A.11, wrn-1, bath-21, fbxa-194, rpoa-2, bath-22, cyk-3, F59H6.14, fbxa-117, let-363, bath-14,
Y73F8A.37, M116.5, bath-18, spd-5, F55A3.6, npp-6, T16G12.6, K09E3.4, K05C4.4, him-17, ubr-4, sart-3, fbxc-43, parn-1, lrg-1, morc-1, rmh-1, dars-2, Y37H2A.7, etc-1, F59H6.2, Y54G2A.21, C18H2.2, hsp-75, C28H8.3,
mlst-8, heri-1, duo-2, F54D10.4, vars-1, bath-13, bmk-1, Y57A10A.2, fbxa-193, herd-1, dcaf-1, C28A5.1, eif-3.D, F09E5.10, C46C2.3, fbxa-205, mtm-1, fbxa-207, rrf-3, fbxa-204, Y79H2A.4, Y48G1BM.8, pold-1, Y37H2A.18, mut-7,
znfx-1, rbd-1, Y71H2B.5, C05D11.1, iars-1, Y102A5C.35, let-716, Y53F4B.5, lars-1, K06B9.4, T26A5.2, Y66D12A.1, ddx-19, duo-3, bath-11, msh-2, K10C3.5, rod-1, ubr-1, bath-12, R119.1, ddb-1, B0001.2, him-1, citk-2,
set-28, ctf-18, rde-1, smgl-1, K05C4.5, bath-23, apc-1, fbxa-203, rpb-2, C30G12.6, W06A11.4, phka-1, tbcd-1, ecps-1, B0001.3, coh-4, htp-3, cars-2, C44E4.5, puf-12, F52C6.3, hira-1, pole-1, B0250.7, mtr-4
